Organism: Rattus norvegicus
Source: Alliance of Genome Resources disease annotations
Evidence codes: IEA electronic annotation

Associated genes (1):
- Rab7a (RAB7A, member RAS oncogene family): implicated via orthology, IEA based on RAB7A (Hsa), Rab7 (Mmu)

Disease: Charcot-Marie-Tooth disease type 2B
A Charcot-Marie-Tooth disease type 2 that has material basis in heterozygous mutation in the RAB7 gene on chromosome 3q21.
Identifier: DOID:0110159
Synonyms: Charcot-Marie-Tooth disease, autosomal dominant, type 2B; Charcot-Marie-Tooth disease, axonal, Type 2B; Charcot-Marie-Tooth disease, neuronal, Type 2B; Charcot-Marie-Tooth Neuropathy, Type 2B; CMT 2B; CMT2B
Parent terms: is a Charcot-Marie-Tooth disease type 2; is a autosomal dominant disease
